# amide biosynthetic process (GO:0043604)

Organism: Caenorhabditis elegans
Source: WormEnrichr library GO Biological Process 2018
Set type: genes annotated to a Gene Ontology biological process

Genes (20):
- asm-3 (Putative sphingomyelin phosphodiesterase asm-3;Sphingomyelin phosphodiesterase)
- F33D4.4 (Putative sphingolipid delta(4)-desaturase)
- asns-1 (Asparagine synthetase)
- sms-5 (Sphingomyelin synthase-related 2)
- Y106G6E.4 (putative 5-formyltetrahydrofolate cyclo-ligase)
- sms-3 (Putative phosphatidylcholine:ceramide cholinephosphotransferase 3;Sphingomyelin synthase-like domain-containing protein)
- sms-2 (Phosphatidylcholine:ceramide cholinephosphotransferase 2)
- sms-1 (Phosphatidylcholine:ceramide cholinephosphotransferase 1)
- hyl-2 (Ceramide synthase hyl-2)
- F53B1.2 (Sphingomyelin synthase-related 1)
- mai-1 (ATPase inhibitor mai-1, mitochondrial)
- ttm-5 (Putative sphingolipid delta(4)-desaturase/C4-monooxygenase)
- pyr-1 (Glutamine-dependent carbamoyl-phosphate synthase)
- asns-2 (Asparagine synthetase)
- mai-2 (ATPase inhibitor mai-2, mitochondrial)
- asm-2 (Sphingomyelin phosphodiesterase 2)
- M18.3 (Asparagine synthetase domain-containing protein)
- lagr-1 (putative ceramide synthase lagr-1)
- asm-1 (Sphingomyelin phosphodiesterase 1)
- hyl-1 (Ceramide synthase hyl-1;TLC domain-containing protein)
